Organism: Homo sapiens
Source: miEAA, miRPathDB GO Cellular component mature

microRNAs (4):
hsa-let-7f-2-3p, hsa-miR-15b-5p, hsa-miR-1185-2-3p, hsa-miR-1185-1-3p

microRNA set: dendrite cytoplasm
